# substance-related disorder

Organism: Homo sapiens
Source: Rat Genome Database disease ontology annotations
Further genes annotated only to more specific terms: 663
Evidence codes: EXP inferred from experiment; IAGP association of genotype and phenotype; IEP expression pattern; ISO sequence orthology

A disease of mental health involving the abuse or dependence on a substance that is ingested in order to produce a high, alter one's senses, or otherwise affect functioning.

Genes annotated directly (121):
- ABCC4 (ATP binding cassette subfamily C member 4 (PEL blood group)): EXP from CTD PMID:20098672
- ABLIM1 (actin binding LIM protein 1): EXP from CTD PMID:20098672
- ADARB2 (adenosine deaminase RNA specific B2 (inactive)): EXP from CTD PMID:20098672
- AFF3 (ALF transcription elongation factor 3): EXP from CTD PMID:20098672
- AGBL4 (AGBL carboxypeptidase 4): EXP from CTD PMID:20098672
- AKAP7 (A-kinase anchoring protein 7): EXP from CTD PMID:20098672
- ANO4 (anoctamin 4): EXP from CTD PMID:20098672
- APPL2 (adaptor protein, phosphotyrosine interacting with PH domain and leucine zipper 2): EXP from CTD PMID:20098672
- ATP1B1 (ATPase Na+/K+ transporting subunit beta 1): EXP from CTD PMID:20098672
- BCAR3 (BCAR3 adaptor protein, NSP family member): EXP from CTD PMID:20098672
- BPIFA2 (BPI fold containing family A member 2): EXP from CTD PMID:20098672
- C19orf18 (chromosome 19 open reading frame 18): EXP from CTD PMID:20098672
- C5orf63 (chromosome 5 open reading frame 63): EXP from CTD PMID:20098672
- CADPS2 (calcium dependent secretion activator 2): EXP from CTD PMID:20098672
- CCDC91 (coiled-coil domain containing 91): EXP from CTD PMID:20098672
- CD274 (CD274 molecule): EXP from CTD PMID:20098672
- CDCP1 (CUB domain containing protein 1): EXP from CTD PMID:20098672
- CDH13 (cadherin 13): EXP from CTD PMID:20098672; ISO PMID:28387990
- CERS6 (ceramide synthase 6): EXP from CTD PMID:20098672
- CFTR (CF transmembrane conductance regulator): EXP from CTD PMID:20098672
- CHCHD3 (coiled-coil-helix-coiled-coil-helix domain containing 3): EXP from CTD PMID:20098672
- CHD1L (chromodomain helicase DNA binding protein 1 like): EXP from CTD PMID:20098672
- CHRM2 (cholinergic receptor muscarinic 2): EXP from CTD PMID:20393457
- CHRNA5 (cholinergic receptor nicotinic alpha 5 subunit): EXP from CTD PMID:20438829
- CNR1 (cannabinoid receptor 1): EXP from CTD PMID:18690112
- COLEC12 (collectin subfamily member 12): EXP from CTD PMID:20098672
- CSMD1 (CUB and Sushi multiple domains 1): EXP from CTD PMID:20098672
- CSMD3 (CUB and Sushi multiple domains 3): EXP from CTD PMID:20098672
- CSRNP3 (cysteine and serine rich nuclear protein 3): EXP from CTD PMID:20098672
- CSRP3 (cysteine and glycine rich protein 3): EXP from CTD PMID:20098672
- CTNNA3 (catenin alpha 3): EXP from CTD PMID:20098672
- CXCL14 (C-X-C motif chemokine ligand 14): EXP from CTD PMID:20098672
- CYP2D6 (cytochrome P450 family 2 subfamily D member 6 (gene/pseudogene)): EXP from CTD PMID:17089107
- DDX1 (DEAD-box helicase 1): EXP from CTD PMID:20098672
- DISC1 (DISC1 scaffold protein): severity, IEP PMID:15657124
- DNAH8 (dynein axonemal heavy chain 8): EXP from CTD PMID:20098672
- DOCK1 (dedicator of cytokinesis 1): EXP from CTD PMID:20098672
- DRD2 (dopamine receptor D2): EXP from CTD PMID:16901644
- DSCAM (DS cell adhesion molecule): EXP from CTD PMID:20098672
- EHHADH (enoyl-CoA hydratase and 3-hydroxyacyl CoA dehydrogenase): EXP from CTD PMID:20098672
- EIPR1 (EARP complex and GARP complex interacting protein 1): EXP from CTD PMID:20098672
- ETV6 (ETS variant transcription factor 6): EXP from CTD PMID:20098672
- FAAH (fatty acid amide hydrolase): EXP from CTD PMID:12060782; IAGP PMID:12060782; IAGP PMID:16972078; 1 more | susceptibility, IAGP from OMIM
- FAM184A (family with sequence similarity 184 member A): EXP from CTD PMID:20098672
- FAM184B (family with sequence similarity 184 member B): EXP from CTD PMID:20098672
- FARP1 (FERM, ARH/RhoGEF and pleckstrin domain protein 1): EXP from CTD PMID:20098672
- FASLG (Fas ligand): ISO PMID:15644446
- FHIT (fragile histidine triad diadenosine triphosphatase): EXP from CTD PMID:20098672
- FHOD3 (formin homology 2 domain containing 3): EXP from CTD PMID:20098672
- FKBP15 (FKBP prolyl isomerase family member 15): EXP from CTD PMID:20098672
- FRMD4A (FERM domain containing 4A): EXP from CTD PMID:20098672
- GBA3 (glucosylceramidase beta 3 (gene/pseudogene)): EXP from CTD PMID:20098672
- GRIA4 (glutamate ionotropic receptor AMPA type subunit 4): EXP from CTD PMID:20098672
- GRIK2 (glutamate ionotropic receptor kainate type subunit 2): EXP from CTD PMID:20098672
- GRM5 (glutamate metabotropic receptor 5): EXP from CTD PMID:20098672
- GRM7 (glutamate metabotropic receptor 7): EXP from CTD PMID:20098672
- GSK3B (glycogen synthase kinase 3 beta): treatment, ISO PMID:30188517
- HSPA12A (heat shock protein family A (Hsp70) member 12A): EXP from CTD PMID:20098672
- HTR2C (5-hydroxytryptamine receptor 2C): ISO PMID:16474401
- HYCC1 (hyccin PI4KA lipid kinase complex subunit 1): EXP from CTD PMID:20098672
- INSR (insulin receptor): EXP from CTD PMID:20098672
- KLF12 (KLF transcription factor 12): EXP from CTD PMID:20098672
- LDLRAD3 (low density lipoprotein receptor class A domain containing 3): EXP from CTD PMID:20098672
- LIMCH1 (LIM and calponin homology domains 1): EXP from CTD PMID:20098672
- LRMDA (leucine rich melanocyte differentiation associated): EXP from CTD PMID:20098672
- MACROD2 (mono-ADP ribosylhydrolase 2): EXP from CTD PMID:20098672
- MKNK1 (MAPK interacting serine/threonine kinase 1): EXP from CTD PMID:20098672
- MPC1 (mitochondrial pyruvate carrier 1): EXP from CTD PMID:20098672
- MPP7 (MAGUK p55 scaffold protein 7): EXP from CTD PMID:20098672
- MSRA (methionine sulfoxide reductase A): EXP from CTD PMID:20098672
- MYO5C (myosin VC): EXP from CTD PMID:20098672
- MYO6 (myosin VI): EXP from CTD PMID:20098672
- NME7 (NME/NM23 family member 7): EXP from CTD PMID:20098672
- NPY (neuropeptide Y): EXP from CTD PMID:19063928
- NRCAM (neuronal cell adhesion molecule): EXP from CTD PMID:16123759
- NRXN3 (neurexin 3): EXP from CTD PMID:20098672
- OPRD1 (opioid receptor delta 1): EXP from CTD PMID:17622222
- OPRM1 (opioid receptor mu 1): EXP from CTD PMID:27192616
- OR51E1 (olfactory receptor family 51 subfamily E member 1): EXP from CTD PMID:20098672
- PACS1 (phosphofurin acidic cluster sorting protein 1): EXP from CTD PMID:20098672
- PARVA (parvin alpha): EXP from CTD PMID:20098672
- PATJ (PATJ crumbs cell polarity complex component): EXP from CTD PMID:20098672
- PBX1 (PBX homeobox 1): EXP from CTD PMID:20098672
- PCDH15 (protocadherin related 15): EXP from CTD PMID:20098672
- PDE1C (phosphodiesterase 1C): EXP from CTD PMID:20098672
- PIWIL1 (piwi like RNA-mediated gene silencing 1): EXP from CTD PMID:20098672
- PLA2R1 (phospholipase A2 receptor 1): EXP from CTD PMID:20098672
- PMAIP1 (phorbol-12-myristate-13-acetate-induced protein 1): EXP from CTD PMID:20098672
- POLR1D (RNA polymerase I and III subunit D): EXP from CTD PMID:20098672
- PRKCE (protein kinase C epsilon): EXP from CTD PMID:20098672
- PRKCH (protein kinase C eta): EXP from CTD PMID:20098672
- PRPF4 (pre-mRNA splicing tri-snRNP complex factor PRPF4): EXP from CTD PMID:20098672
- PTEN (phosphatase and tensin homolog): ISO PMID:16474401
- QSOX1 (quiescin sulfhydryl oxidase 1): EXP from CTD PMID:20098672
- RAD51B (RAD51 paralog B): EXP from CTD PMID:20098672
- RHBDD3 (rhomboid domain containing 3): EXP from CTD PMID:20098672
- RTL6 (retrotransposon Gag like 6): EXP from CTD PMID:20098672
- SAMD4A (sterile alpha motif domain containing 4A): EXP from CTD PMID:20098672
- SEMA6D (semaphorin 6D): EXP from CTD PMID:20098672
- SLC10A2 (solute carrier family 10 member 2): EXP from CTD PMID:20098672
- SLC18A2 (solute carrier family 18 member A2): ISO PMID:17683483
- SLC22A3 (solute carrier family 22 member 3): EXP from CTD PMID:17010131
- SLC2A13 (solute carrier family 2 member 13): EXP from CTD PMID:20098672
- SLC45A2 (solute carrier family 45 member 2): EXP from CTD PMID:20098672
- SLC6A4 (solute carrier family 6 member 4): EXP from CTD PMID:19272758
- SLK (STE20 like kinase): EXP from CTD PMID:20098672
- SPMIP5 (sperm microtubule inner protein 5): EXP from CTD PMID:20098672
- SYNE1 (spectrin repeat containing nuclear envelope protein 1): EXP from CTD PMID:20098672
- TENM2 (teneurin transmembrane protein 2): EXP from CTD PMID:20098672
- THSD4 (thrombospondin type 1 domain containing 4): EXP from CTD PMID:20098672
- TIAM2 (TIAM Rac1 associated GEF 2): EXP from CTD PMID:20098672
- TMPRSS7 (transmembrane serine protease 7): EXP from CTD PMID:20098672
- TTC21B (tetratricopeptide repeat domain 21B): EXP from CTD PMID:20098672
- WDR11 (WD repeat domain 11): EXP from CTD PMID:20098672
- XKR4 (XK related 4): EXP from CTD PMID:20098672
- XPO6 (exportin 6): EXP from CTD PMID:20098672
- XYLT1 (xylosyltransferase 1): EXP from CTD PMID:20098672
- ZNF366 (zinc finger protein 366): EXP from CTD PMID:20098672
- ZNF385D (zinc finger protein 385D): EXP from CTD PMID:20098672
- ZNF606 (zinc finger protein 606): EXP from CTD PMID:20098672
- ZNF804A (zinc finger protein 804A): EXP from CTD PMID:20098672

Identifier: DOID:303
Synonyms: organic mental disorders, substance induced; PSAB; substance-related disorders; substance use disorder; substance use disorders
Parent terms: is a disease of mental health; is a Chemically-Induced Disorders
Child terms with annotated genes: withdrawal disorder (128); substance abuse (280); phencyclidine abuse (7); substance-induced psychosis (99); Inhalant Abuse (1); Alcohol-Related Disorders (477); Narcotic-Related Disorders (118); Cocaine-Related Disorders (183); neonatal abstinence syndrome (6); substance dependence (248)
